Organism: Homo sapiens
Source: ChEA3 tissue library, colon
Content: genes co-expressed with the factor in samples of this tissue

Co-expressed genes (300):
CD55, FNDC7, KRTDAP, ASB10, TNFRSF10D, ALLC, YWHAQP7, RP11-174O3.1, SPATA22, RP11-959F10.6, MSH4, CFAP53, SLC25A20P1, SPATA31H1, GARIN5B, EVPLL, RP11-849F2.7, AC107982.4, FBXO33, SLC6A3, ADAM5, RP11-2C24.5, CTB-164L20.1, HIPK4, ZBTB11,
C20orf173, RFPL3S, TWF1P1, DNAI2, SLC6A13, IL31, PRX, IL17F, CATSPERD, TEKT3, TMEM81, RHOT1P3, SPINK8, CCNB1IP1P1, CFAP161, IFITM10, GUCY2D, ZNF92, KATNA1, GPR156, SLC22A10, DIPK2A, IFNWP2, SPACDR, VHLL,
RP3-477O4.5, DNAJA1, EEF1DP8, UBTFL6, CCDC62, RP11-178C3.1, FAM47B, RNF148, OR2C1, FABP12, DCDC2C, AC024937.2, RP11-102M11.1, OR4D2, CFAP45, DBR1, GOLGA6A, AP000438.4, KLHL15, SPMAP1, IFNA2, RPS27P29, ANKRD26P1, PCDHAC1, GNAT1,
TNXA, RP11-342M1.6, AC090286.2, HNRNPCP1, CTNNA1P1, GAGE10, ZNF143, TXNL4B, ZNF878, KRT18P17, CTSLP1, WDR49, AL590763.5, RP11-113K21.3, ATP6V1E1P1, MEX3C, PCDHA13, IL17B, RANBP6, RPSAP52, SPAG6, DLX2, WDR47, CTB-60E11.11, NUP210L,
CTD-3105H18.4, RYBP, IFNA12P, RAET1L, ULBP3, ATP6V1A, TEX29, FUT5, LATS2, DCDC2B, TUBA3GP, VN1R11P, DRC11L, RP11-644F5.15, TFAMP1, RP11-125O5.2, RP11-29H23.5, C1DP2, RP11-723O4.3, HSF2, PSD2, GHC-602D8.2, PCDHA8, SPTY2D1, TMEM38A,
SLC7A5P1, KCNJ4, TTC41P, AC016831.6, BICD1P1, SLC10A5P1, NOCT, ZSCAN12P1, GCH1, RP11-434D2.11, PCDHA1, RPSAP61, NUTM2F, MAP1LC3B2, HSPD1P10, RP11-1E1.2, RP11-29H23.6, CCDC121, RP11-287D1.3, CHRNA10, ALOXE3, SLC22A14, AC109829.1, RBBP5, THAP1,
TIGD3, TUBB2BP1, TAF13, SLC38A2, NUTM2E, RP11-727F15.14, UCP3, RP11-1035H13.3, SIRT1, SKP1P1, HSPA4, CFAP43, ENDOU, RYR1, KPNA7, RP11-1259L22.2, DNAH17, RP1-130H16.18, RP11-792A8.1, PAPOLB, PITHD1, TBC1D15, SNX16, SREK1IP1, C1DP4,
DDX3X, TEKT1, RLF, SLCO1B7, RSPH10B2, CRYBA1, EIF5A2P1, DCT, CTRB2, TAS1R1, CPLX4, RPL7P50, GARIN1A, GOLGA6D, CTSLP6, ZKSCAN8P2, YTHDC1, RP4-791K14.2, RP11-876N24.1, CDKL4, ZNF597, AMD1, LGALS13, BAZ1A, SMG1P2,
GPR75, ZNF491, ZNF410, SLC10A6, RP1-127B20.4, AC098592.6, GSC2, RLN3, COL20A1, CST9L, VN1R13P, ATP6V1C1, TPRX2, RP11-361M10.3, RP11-147I3.1, CCNT1, MEIOB, KCNS1, ZNF77, MGME1, SLC22A16, TMED7-TICAM2, TUBB8P7, FNIP1, RP11-728K20.1,
SIRT4, KLHL40, CTD-3138B18.4, HSP90AA6P, RBBP6, RNF133, OVOL1, TENT4B, CPNE9, GPR137B, SPATS1, TAF4B, POLG2, CFAP20, HOMER1, ZNF34, PKDREJ, GH1, SCGB1D1, ZBTB46, UBE2SP2, HORMAD2, AC093616.4, RPS15AP18, IRX2,
RP13-492C18.2, ZNF184, RP11-582E3.4, CHRM1, ZNF823, ZSCAN21, DNAH10, CTD-2184D3.1, RRAGC, TXNL1, LGALS16, ANKRD42, BFSP1, CYP2U1, GS1-124K5.2, RIIAD1, HSF5, BCRP3, EIF4A1P9, CTD-2008P7.6, RP11-22N12.2, TPTE2, PRKCI, LRRC37A15P, CFAP58,
PYGM, NLRP9, KRT8P12, RP11-1167A19.6, RPL4P6, SAMD8, ZNF560, PPIL4, OR52B5P, RP11-458F8.1, ZNF485, DIRC1, ATG16L1, RP11-119H12.4, DNAH10OS, ANXA2, OOSP1, MAP2K1, OPN1MW3, PLK5, SNIP1, CCDC126, TEX28, SLC22A24, BZW1P2

Transcription factor: GTF2B (general transcription factor IIB)
